NONMMUG036470
Mus musculus, miEAA, NPInter mature

microRNAs (3):
- mmu-miR-141-3p
- mmu-miR-342-3p
- mmu-miR-200a-3p
